Organism: Homo sapiens
Source: miEAA, GO Annotations indirect mature

microRNAs (157):
hsa-miR-106a-5p, hsa-miR-106b-5p, hsa-miR-124-3p, hsa-miR-125a-5p, hsa-miR-125b-5p, hsa-miR-126-5p, hsa-miR-1296-5p, hsa-miR-1303, hsa-miR-130a-5p, hsa-miR-130b-3p, hsa-miR-133a-3p, hsa-miR-134-5p, hsa-miR-142-5p, hsa-miR-146a-3p, hsa-miR-155-3p, hsa-miR-17-5p, hsa-miR-186-5p, hsa-miR-191-5p, hsa-miR-193a-3p, hsa-miR-193a-5p, hsa-miR-194-5p, hsa-miR-1976, hsa-miR-199a-5p, hsa-miR-199b-5p, hsa-miR-19b-3p,
hsa-miR-203b-5p, hsa-miR-205-5p, hsa-miR-20a-5p, hsa-miR-20b-5p, hsa-miR-21-5p, hsa-miR-211-3p, hsa-miR-2116-5p, hsa-miR-22-3p, hsa-miR-22-5p, hsa-miR-23a-3p, hsa-miR-23b-3p, hsa-miR-23c, hsa-miR-25-3p, hsa-miR-298, hsa-miR-301a-5p, hsa-miR-301b-5p, hsa-miR-3064-3p, hsa-miR-3116, hsa-miR-3123, hsa-miR-3124-3p, hsa-miR-3127-5p, hsa-miR-3140-3p, hsa-miR-3143, hsa-miR-3187-3p, hsa-miR-32-5p,
hsa-miR-323b-5p, hsa-miR-326, hsa-miR-328-5p, hsa-miR-329-5p, hsa-miR-331-3p, hsa-miR-34a-5p, hsa-miR-3609, hsa-miR-3622b-5p, hsa-miR-363-3p, hsa-miR-3667-3p, hsa-miR-367-3p, hsa-miR-375-3p, hsa-miR-379-3p, hsa-miR-3921, hsa-miR-3925-5p, hsa-miR-3973, hsa-miR-3978, hsa-miR-411-3p, hsa-miR-4261, hsa-miR-4270, hsa-miR-4273, hsa-miR-4282, hsa-miR-4286, hsa-miR-4315, hsa-miR-4326,
hsa-miR-4426, hsa-miR-4427, hsa-miR-4441, hsa-miR-4464, hsa-miR-4506, hsa-miR-4524b-3p, hsa-miR-4529-5p, hsa-miR-4647, hsa-miR-4653-5p, hsa-miR-4662b, hsa-miR-4677-5p, hsa-miR-4680-3p, hsa-miR-4707-5p, hsa-miR-4720-3p, hsa-miR-4722-3p, hsa-miR-4742-3p, hsa-miR-4748, hsa-miR-4790-3p, hsa-miR-4790-5p, hsa-miR-4796-3p, hsa-miR-4802-3p, hsa-miR-4804-3p, hsa-miR-486-3p, hsa-miR-490-3p, hsa-miR-498-5p,
hsa-miR-5187-3p, hsa-miR-519a-3p, hsa-miR-519b-3p, hsa-miR-519c-3p, hsa-miR-519d-3p, hsa-miR-520g-3p, hsa-miR-520h, hsa-miR-526b-3p, hsa-miR-541-3p, hsa-miR-543, hsa-miR-548ah-5p, hsa-miR-548d-3p, hsa-miR-552-3p, hsa-miR-552-5p, hsa-miR-556-3p, hsa-miR-5587-3p, hsa-miR-5589-3p, hsa-miR-559, hsa-miR-5590-3p, hsa-miR-5692a, hsa-miR-579-3p, hsa-miR-593-3p, hsa-miR-607, hsa-miR-6072, hsa-miR-6077,
hsa-miR-649, hsa-miR-6504-3p, hsa-miR-6516-3p, hsa-miR-664b-3p, hsa-miR-670-3p, hsa-miR-6718-5p, hsa-miR-6727-3p, hsa-miR-6730-3p, hsa-miR-6734-3p, hsa-miR-6739-3p, hsa-miR-6747-3p, hsa-miR-6754-5p, hsa-miR-6763-3p, hsa-miR-6778-3p, hsa-miR-6795-5p, hsa-miR-6801-5p, hsa-miR-6868-3p, hsa-miR-6885-5p, hsa-miR-6887-5p, hsa-miR-6891-3p, hsa-miR-7-5p, hsa-miR-7109-5p, hsa-miR-7154-5p, hsa-miR-7156-5p, hsa-miR-7845-5p,
hsa-miR-8060, hsa-miR-873-5p, hsa-miR-888-3p, hsa-miR-92a-3p, hsa-miR-92b-3p, hsa-miR-93-5p, hsa-miR-96-3p

microRNA set: RNA polymerase I core binding (GO:0001042)
